KLF16 (KLF transcription factor 16)
Homo sapiens, ChEA3 tissue library, hematopoietic

Content: genes co-expressed with the factor in samples of this tissue

Co-expressed genes (300):
ANAPC2, MAZ, U2AF2, SF3A2, DCAF15, PPP6R1, HNRNPL, ARHGDIA, ZNF598, FBXL19, NELFB, TELO2, PRRC2A, INPPL1, REXO1, MTA1, PTBP1, PRR12, HNRNPUL1, ATXN2L, KHSRP, TRAF7, ERF, PPP1R9B, AKT1,
ZNF768, RALY, SSBP4, TMEM259, SENP3, CSNK1G2, NEURL4, CIC, SCAF1, CLCN7, UBALD1, NDOR1, GRK2, PKN1, CAPN15, SDF4, LRFN4, DGKZ, RAB35, SCRIB, NACC1, APH1A, EEF2, ABHD17A, ZNF865,
TSC22D4, ESRRA, TLE5, DAZAP1, MTA2, NOP53, EIF4H, ATXN7L3, PBX2, RPS2, INTS1, SF1, PIEZO1, TMEM102, BAG6, MARK2, FBRS, HNRNPUL2-BSCL2, PPAN-P2RY11, ZNF316, ILF3, SART1, GSK3A, TRIM28, KDM5C,
YKT6, ZNF777, GANAB, SUN2, ZBTB12, NSMF, ZDHHC8, DDX54, CLASRP, PPP1R12C, PFKL, RAB5C, NCOR2, CSK, HDAC10, SBF1, CEP131, USF2, LSM14B, HSF1, GNB1, DNM2, GNB2, CCDC106, CNOT3,
PNPLA2, SRRM2, NOP9, ARHGEF2, SNRNP70, DPP7, KCNAB2, RP11-958N24.1, MGAT4B, PRPF19, FZR1, CENPB, INO80E, ACTN4, HDGF, LMF2, ABHD16B, PCNX3, PLEKHM2, FURIN, SRRT, CALM3, SBNO2, CTC-281F24.5, UBTF,
RBM42, NRROS, KIFC2, EIF5A, MEF2D, CCAR2, CLPTM1, IMPDH1, CHPF2, MYH9, PSMD3, BTBD2, LMNB2, GNAI2, MAF1, FBRSL1, DOT1L, ARHGEF1, SLC2A4RG, TBC1D9B, ARHGAP4, TGFB1, LRCH4, USP19, LENG8,
RAVER1, SH3BP5L, PARP10, UBE2M, RP11-1212A22.1, HNRNPA0, PCSK4, ZNF787, CAPN1, ISY1-RAB43, UPF1, GRAMD4, SNAPC2, SLC38A10, MAN2B1, CICP14, ACAP3, PCBP1, PKD1P1, BRD2, EMD, LAMP1, EIF4G1, HNRNPUL2, MAP7D1,
ATP13A1, H2AX, RPS2P5, SEC61A1, RAB40C, AP3D1, EIF4A1, RPS6KA4, EFHD2, RASGRP2, PNPLA6, OGFR, DDX39B, SPI1, ARHGAP45, GRK6, ACIN1, FLNA, ARHGAP33, RPL28, TP53I13, CHERP, SH3BP1, ARFGAP1, SREBF1,
LIMD2, NUP210, WDTC1, CLUH, SCYL1, SLC52A2, CHMP4B, PHRF1, POLR2A, SZRD1, IRAK1, ELK1, ACADVL, RHOT2, WDR5, SREBF2, UNC13D, MAPK8IP3, ATP2A2, MTSS2, CORO1B, MIDN, PLXNB2, ZYX, SLC4A2,
TNRC18, ATAD3A, CHD3, ZMIZ2, GJD3, RP11-343C2.11, CFL1, CYBA, HMG20B, SMG5, LTB4R2, HNRNPM, DLST, SLC75A1, DYNLL2, CLSTN1, PLXND1, CPSF1, TMEM250, ZC3H3, PGAP6, SF3A1, AP1B1, ATP2A3, RPL6,
UNC93B1, SYMPK, TPT1, STAC3, STRN4, MAFK, HNRNPK, ARHGEF18, TLN1, KMT2D, HCFC1, PTPN23, CHTF8, GMIP, POM121, H1-10, LMNB1, TMEM129, RPS24, BLTP2, FBXW5, MBOAT7, EHBP1L1, PCYT2, MAP3K11,
RASAL3, RNF166, ZNF219, HIRA, RPS9, PFN1, MOGS, SMARCB1, P4HB, HMGA1, KLHL17, DNAJC5, KLF13, TTYH3, DVL1, RAI1, MBD6, ZBTB7B, NUMA1, AC005943.2, CARD9, LEMD2, USP5, TACC3, LASP1
